hypomyelinating leukodystrophy 24
Xenopus laevis, Alliance of Genome Resources disease annotations

A hypomyelinating leukodystrophy characterized by global developmental delay and neurologic deterioration that has material basis in heterozygous mutation in the ATP11A gene on chromosome 13q34.

Identifier: DOID:0070406
Synonyms: HLD24
Parent terms: is a autosomal dominant disease; is a hypomyelinating leukodystrophy
Evidence codes: IEA electronic annotation

Associated genes (2):
- atp11a.S (ATPase, class VI, type 11A S homeolog): implicated via orthology, IEA based on ATP11A (Hsa)
- atp11a.L (ATPase, class VI, type 11A L homeolog): implicated via orthology, IEA based on ATP11A (Hsa)
